# subpallium neuron fate commitment

Organism: Mus musculus
Source: Gene Ontology annotations
Aspect: biological process
Evidence codes: IMP mutant phenotype

The process in which in the subpallium, the developmental fate of a cell becomes restricted such that it will develop into a neuron. The subpallium is the base region of the telencephalon.

Genes annotated directly (2):
- Ascl1 (achaete-scute family bHLH transcription factor 1): acts upstream of or within, IMP (occurs in cerebral cortex; results in commitment to CNS neuron (sensu Vertebrata)) PMID:9876181
- Gsx2 (GS homeobox 2): acts upstream of or within, IMP (occurs in telencephalon; results in commitment to CNS neuron (sensu Vertebrata)) PMID:11124115

Identifier: GO:0060163
Parent terms: is a neuron fate commitment; part of subpallium development
